# interleukin-33 receptor activity

Organism: Gallus gallus
Source: Gene Ontology annotations
Aspect: molecular function
Evidence codes: IEA electronic annotation

Combining with interleukin-33 and transmitting the signal from one side of the membrane to the other to initiate a change in cell activity.

Genes annotated directly (2):
- IL1RAP (interleukin 1 receptor accessory protein): enables, IEA
- IL33R (interleukin 33 receptor): enables, IEA

Identifier: GO:0002114
Synonyms: IL-33 receptor activity; IL-33R
Parent terms: is a cytokine receptor activity
